Organism: Drosophila melanogaster
Source: FlyEnrichr library GO Biological Process 2018
Set type: genes annotated to a Gene Ontology biological process

Genes (10):
- LManI (Lysosomal alpha-mannosidase I)
- LManV (Lysosomal alpha-mannosidase V)
- alpha-Man-IIa (alpha-Mannosidase class II a)
- LManII (Lysosomal alpha-mannosidase II)
- LManVI (Lysosomal alpha-mannosidase VI)
- Pmm2 (Phosphomannomutase type 2)
- alpha-Man-IIb (alpha-Mannosidase class II b)
- LManIV (Lysosomal alpha-mannosidase IV)
- Hex-t2 (Hexokinase testis 2)
- LManIII (Lysosomal alpha-mannosidase III)

Set: mannose metabolic process (GO:0006013)
